Organism: Drosophila melanogaster
Source: Gene Ontology annotations
Aspect: molecular function
Evidence codes: IEA electronic annotation

Genes annotated directly (3):
- CG5493 (uncharacterized protein): enables, IEA
- ninaB (neither inactivation nor afterpotential B): enables, IEA
- CG7550 (uncharacterized protein): enables, IEA

Further genes annotated to more specific terms (5):
- Adi1 (Acireductone dioxygenase 1)
- CG30022 (uncharacterized protein)
- hgo (homogentisate 1,2-dioxygenase)
- Hpd (4-hydroxyphenylpyruvate dioxygenase)
- v (vermilion)

GO term: oxidoreductase activity, acting on single donors with incorporation of molecular oxygen, incorporation of two atoms of oxygen
Catalysis of an oxidation-reduction (redox) reaction in which hydrogen or electrons are transferred from one donor, and two oxygen atoms is incorporated into a donor.
Identifier: GO:0016702
Parent terms: is a oxidoreductase activity, acting on single donors with incorporation of molecular oxygen; is a dioxygenase activity
Child terms with annotated genes: beta-carotene 15,15'-dioxygenase activity (1); 4-hydroxyphenylpyruvate dioxygenase activity (1); homogentisate 1,2-dioxygenase activity (1); L-tryptophan 2,3-dioxygenase activity (1); acireductone dioxygenase (Ni2+-requiring) activity (1); acireductone dioxygenase [iron(II)-requiring] activity (1); carotenoid dioxygenase activity (1); cysteine dioxygenase activity (1); cysteamine dioxygenase activity (1); sulfur dioxygenase activity (1)
